# Neurog2 (neurogenin 2) (part 1 of 3)

Organism: Mus musculus
Source: TFLink, small- and large-scale evidence

Targets (11364):
Mc4r Gnb1 Ier5l Med13 Tcp11l1 Mrgprf Ddx11 Ppdpf Marchf5 Asb1 Cebpz Zbtb43 Sorcs1 Tusc2 Atp6v1e1 Bcl6b Gnb3 Vstm5 Kcnj16 Smndc1 Col4a2 Cryl1 Atp5me Pik3r5 Uqcr11
Mybl2 Mboat2 Gabrb2 Nuggc Pop1 Lacc1 Fbxo40 Kcnip1 Gpsm2 Lmntd1 Rbm5 Cbs E130116L18Rik Arhgef12 Tmod2 Snx3 Gprc5c Ctsd Cabp4 Rfc1 Slc4a3 Celsr2 Itih2 Hspa14 Tbx18
Arhgap27 Spag9 Neurod2 Cabp1 B3galt1 Prkab1 Zfp1005 Sox30 Mlx Mid2 Anxa3 Agps Api5 Yju2 Cfap20dc Srsf5 Fchsd2 Nav2 Gm5447 Ninj1 Kptn Pisd Supt3 Ube3a Zfp772
Atp5mj Uap1 Smyd5 Ankrd40 Elp5 Adgrf3 Fam185a Atp5mc3 Skp2 Nmnat2 Tiam1 Plekhg1 Ifnb1 Pla2g2e Zfp207 Gnb2 Chrac1 Nectin3 Slpi Six4 Snx14 Pidd1 Parpbp Rab11fip5 Dennd2b
Dapk1 Akt1 Elk4 Atxn7l2 Gpx2 Cmpk1 Lmo7 Atp6v1f Stard6 Vps45 Fbh1 Pex11a Or7e173 Gipc1 Bcl3 Aste1 Sobp Med26 Ints9 Pdf Ltb4r2 Hsd3b7 Tatdn3 Ogt Bpi
Plekhb1 Klhl6 Wdr37 Sgf29 Wee1 Fhad1 Plxnc1 Fn1 Mst1 Mxi1 Uso1 Krt80 Muc15 Trir Zfp704 Enoph1 Ttc23 Cidea Sgk1 Slc4a5 Pde8a Txndc15 Lzic Fam161a Coa4
Vps37a Gcnt4 Hsd17b11 Icam5 Cln6 1700020L13Rik Ank1 Pop7 Drc8 Capn1 Gm1123 Ptcd2 Rangap1 Qdpr Plch2 Zc3h8 Nsun3 Fpgs Crls1 B4galt1 Sinhcaf Cers5 Swt1 Plxna4 Zfp37
Mmut Dnaaf4 Rab31 Epb41l5 Cpt1b Hoxb4 Sptan1 Shld2 Tmem38a Spidr Brwd3 Ark2c Lsm6 Usp36 Mrpl33 Ankdd1b Cdk2ap2 Gtf2e2 Cxcr5 Mrap Pbk Fabp3 Nupr2 Cnnm2 Cyp1b1
Tasor2 Mmrn2 Atpaf2 Igf2r Gapvd1 Tcf25 Gm10720 Lsm7 Hagh Sdc1 Rtl8b Unc119b Hormad2 Stim2 Fgfr2 Plk1 Rnf213 Ark2n Lox Sema4f Gabpa Prr7 Capn12 Hsdl2 Hivep1
2310061I04Rik Traf3ip2 Matr3 Nrg2 Pros1 Adamts3 Prss37 Adgrl3 Trim44 Atp2b4 Nek4 Hipk1 Lrrtm1 Mrps22 Slc22a5 Stambp Gtpbp6 Tbr1 Armc3 Nap1l1 Yipf3 Gins2 Adk Plekhg5 Smpdl3b
Nefm Sh3glb1 Mrps25 Trmt44 Ep400 Postn Pou3f2 Nt5c3b Astl Hs6st2 Gng3 Gpr27 Calhm3 Lpar2 Nufip1 Ido2 Epb41l4a Madcam1 Camk2d Niban2 Rnft2 Adat1 Tmem127 Gdf3 Orc1
Acy1 Odc1 Clk3 Nod1 Mavs Tmem106b Borcs7 Pcca Zdhhc24 Tnks2 Cnot1 Lrfn2 Rmdn3 Cmc1 Camk2a Thap12 Klk1b26 Mta3 Daam1 Ctcf Cdca5 Chn1 Prkar2b Stard10 Rasd1
Btrc Bmp7 Oas1c Efr3a Lrfn4 Pals2 Mpi Apol11a Prkar1b Trib2 Atp5f1c Micu1 Pi4ka Mpc1 Ddx46 Opa1 4933402J07Rik Rin3 Cdk13 Sptlc1 Epha5 Rpl35a Megf11 Hck Abhd17b
Usp19 Adsl Deaf1 Rnf38 Lemd3 Gnl2 Ngb Ercc5 Dnm2 Sv2a Map3k6 Rpl23 Kpna2 Pik3cd Atg16l2 Pfkp Aars2 Cerk Hspb6 Ktn1 Sel1l2 Oat Snx7 Cd300c2 Ppp1r15a
Zfp354b Oxct2b Bscl2 Stard13 Qtrt2 Upp1 Lpin3 Cpeb1 Dnajb3 Efhd1 Btla Atp2b2 Rsrc2 Lix1 Col6a6 Ophn1 Dnajc14 Gsto2 Gldc Hdac11 Pnpt1 Snrnp40 Elp1 Cldnd1 Phlda2
Sec22b Slc24a2 Eogt Prdm4 Ssr2 Tm7sf3 Gphn Dnajb5 Bnc2 Acad11 Pou2f1 Pam Dlgap3 Pdcd6 Epha3 Gm3336 Ppp3cc Bcat2 Ern1 H2-T22 Nptxr 2700049A03Rik Gtf3c1 Mtcl1 Mlxipl
Mcm4 Orc4 Mylk2 Adam9 Parg 4930535I16Rik Gm11149 Sox21 Cyp11a1 Cntn1 Trim14 Rpusd1 Lmod1 Zcchc14 Dus4l Pgrmc2 Scg3 Bub3 Dennd1a Zfp637 Phox2a Cggbp1 Slc22a12 Kansl3 Mrgbp
Srd5a2 Rab23 Cadm4 Lrrc45 Snap29 Fam221a Cnst Cplane1 Arhgef17 Map2k1 Cpsf3 Pdcd10 Klhl1 Cirsr Tns1 Xntrpc Slc49a3 Dnaja1 Mtch1 Tcim Cfap157 Kat7 Fbxo48 Msra Sirt6
Kifap3 Cnot6l Dsp Fndc3c1 Itpka Thap7 Cmtr2 Gm20521 Lamtor3 Tcp1 Gm14190 Ppp1cc Tmod3 Dnai7 Me3 Fbxo6 Ppt2 Ndufb10 Wdr45b Defb42 Ephb3 Pbrm1 Negr1 Utp23 Dchs2
Mal B3galt4 Ypel4 Sp4 Slc38a12 Fhl2 Ubl3 Ehd3 Rd3l Gatb Tapbpl Agap2 Lhfpl7 Tom1l1 Map2k2 Ppil6 Caln1 Pcyox1l Nrn1 Tha1 Msh4 Ntf3 Pik3r4 Aasdh Dyrk1b
Phf14 Smyd2 Pdxk Slc6a21 Ctsb Ibtk Cwf19l2 Pabpc1 Casp9 Grid2ip Zfp696 Ptgir Fut1 Add3 Stra6 Iba57 Prss44 Or13c25 Slco4a1 Zfp94 Hoxb3 Hook2 Kars1 Gramd1b Tex264
Zbtb10 Ltk Rhob Clpb Fam135b Aurkb Trmt13 Ccpg1 Rrs1 Wscd1 Fau 4930519G04Rik Mras Xkrx Cimip2c Lif Ctnnbip1 Meis1 Fbxw8 Miga2 Uqcrh Trappc9 Hs3st3a1 Mrps23 Sap30l
Zfp692 Mesd Purb Odad4 Axdnd1 Cntfr Ddx18 Eml1 Azi2 Or52a24 Gnl1 Zfp809 Resf1 Msl3 Itgb4 Tango2 Bmp2k Tubgcp6 Rad17 Adgrg2 Mphosph9 Gpr6 Zar1 Ganc Gale
Ighv6-6 Gnpat Tmprss13 Knstrn Cnep1r1 Gfer Mdm4 Dus1l Ndufv3 Rbm12 St7l Kcnd3 Elapor1 Jmy Cacng7 Slc2a8 Mipol1 Atp5mc1 Jph4 Ywhaz Hpf1 Galnt5 Pnma8a 1810024B03Rik Pole
Pdcd2 Ccdc86 Ctbs Socs5 Gabarap Plac8 Sh2b2 Ascl1 Iws1 Ctso Abl1 Gm10271 Ggt7 Lrrc4 Rnf167 Bckdhb Pcbp2 Smim10l2a Col20a1 Hmox2 Mafb Insc Kif3a Scn2a Dhtkd1
Dusp19 Utp6 Zfp786 Tnfsf11 Cobll1 Pigl Nup58 Hs3st4 Pde2a Ucp2 Zfp219 Nptn Lrit1 Wipi2 Tmem45a Arhgef40 Ap1s2 Eif2a Upf3a Necab1 Wipf2 Spint2 Chadl Ube2h Mex3c
Nfia Cacna1s Ppp1r8 Twnk Zfp975 Gramd2b Kcnq2 Xrcc1 Hmga2 Clcc1 Krtcap3 Megf6 Ppil3 Amt Zbtb49 Coq10b Nectin2 Ndufaf7 Amn Rab5if Phf3 Traj41 Shpk Cntd1 Macrod2
Nrk Isl2 Prlr Scaf11 Cimip2a Mettl4 Uchl3 Traf3 Il4i1 Rnf227 Zfp553 Coro7 Fahd2a Zfp599 Cog5 Hmgb2 Rps6ka4 Zbtb6 Lyzl6 Rtn4ip1 Cln3 Fer1l6 Cpne1 Rgs16 Alk
Katnbl1 Gbp4 Zfp982 Ric3 Cyb5r1 Golph3l Pcgf1 Asxl2 Als2 Zfp773 Dip2b Chek1 Cdon Ccdc51 Atp6v1b2 Nnt Zfp729a Gtf2a2 Ptgds Zc3h4 Ckap5 Tinagl1 Krt12 Prrg1 Acbd4
Prr14l Ptpn14 Sirpa Fam219a Cenpb Tcam1 Dbf4 Eef1b2 Phactr3 Ap5z1 Rfwd3 Zfp251 Spata2 Napa Ifnar2 Azin1 Asic3 Ppm1k Snapc1 Syp Orc3 Cass4 Mroh1 Trpv2 Dld
Alpl Hat1 Sgpp1 Pax5 Ccdc186 Dhdds Per1 Chchd5 Pde4dip Ak2 Rimklb Efcab6 Znrd2 Mmel1 Acot12 Lipa Map3k20 Eomes Srrm4 Adamts1 Spag1 Ubiad1 Sec62 Ajuba Pank3
Il6 Fam193b Zswim8 Tmem131 Acsl6 Adipor1 Mindy2 Tff3 Usp11 Ccdc92b Bphl Prr5l Tmem215 Cpa6 Pierce2 Ivns1abp Lpo H2ac11 Tekt1 Osbpl6 Prrc2c Atf7 Pds5a Or52a20 Sfswap
Prkaa2 Ccdc17 Zfp385c Socs1 Epha6 Mtss1 Slc12a2 Ncbp2 Kmt2b Czib Rasgrf1 Prkcg Aoc1 Wac Ccdc28a Grip2 Trbv31 Emc8 Paf1 Tpmt Med25 Tmem126b 4933430I17Rik Hes6 Chac1
Iffo1 Lrriq3 Usp21 Eps15 Nxt2 Ca10 Caps2 Fn3k Virma Rgp1 Coro6 Zfr Tmem59 Phyhip Rplp2 Cav2 Myct1 Gm20695 Dgkg Timm44 Oas1e Rrp1b Ranbp17 Wnk2 Mrpl45
Troap Casp3 Ccdc38 Phyh Cryzl1 Rassf1 Spef1 Gm20696 Yeats4 P2rx1 Lrrcc1 Mrps6 Cys1 Rsad2 Nfkbie Slc15a4 Sfr1 Ppp1r3b Mpig6b Kcna2 Dennd6a Zfp119b Nxpe2 Spryd4 Uqcc6
Plekhm1 Kcp Cartpt Dctn5 Eef1g Rrbp1 Trp53bp2 Ulk2 Mansc4 Prr23a1 Ereg Fat1 Pdlim5 Zfand2a Kank1 Golga5 Rps6 Nop2 Cep63 Dnajc24 Stpg1 Cd300ld St8sia4 Trmt61a Cdyl2
Impg1 Rer1 Vrk2 Catsper4 Prkcd Elp3 Lyplal1 Ccnk Slc29a3 Hrc Polg Trp53rkb Kdg4 Rps9 Epop Pcnx1 Npas2 A630076J17Rik Odf2 Amotl1 Erh Gfra4 Mnat1 Ccdc157 Fndc7
Parp4 Ndufa12 Ndfip1 Cdca8 Lman1 Rexo5 Luzp1 Cers6 Dgat2 Kcnk13 Nav1 Mmp15 Gnptg Bace1 Ddit4 Jmjd7 Rprd1b N4bp1 Drosha Dnajc16 Pxdc1 Chfr Mybbp1a Cenpo Actr3
Or52n4 Ywhab Mrpl2 Sctr Btbd3 Begain Ttc9c Itgb1bp1 Samhd1 Ifnar1 Gla Narf Irx2 Appl1 Snx25 Rpl10a Brca2 Acsm1 Zfp1007 BC034090 Rybp Wbp1l Cabyr Idh3g Tmem132c
Mapk7 Clptm1l Inka2 Tomm70a Cox7c Ears2 Tmem184c Klhl10 Prex1 Tmem135 Reps1 Mfsd2a Riiad1 Arhgef10 Leng8 Srf Alkal1 Carmil3 Irak2 Ints1 Tpm4 Dhx8 Ttc29 Trmo Rcan2
Aurkaip1 Igsf5 Dcbld2 Slco2b1 Cblc Ndufa3 Ccdc174 Ncoa4 Ddah2 1700067P10Rik Zfp566 Hoxb2 Mpped1 Rdh14 Rap2c Ppp1r12b Tmem63b Egfem1 Klf11 Nup88 Echdc1 Lratd2 Gmcl1 Fads3 Spmap2l
Cdc42bpa Ncaph Prrt3 Slc5a9 Grik5 Adgrl2 Ap1s3 Kctd4 Atp5f1d Wdr82 Fam174a Rmi1 Fbxo7 Ednrb H3c2 Tnfaip2 Pdcl Klhl18 Mtfp1 Dach2 Stx5a Irak3 Frzb Nagk Eps8
Clec2l Gabrb3 Coq9 Lonrf2 Ttc34 Klhdc10 Tfcp2l1 Spag6 Actr3b Slc40a1 P4hb Ttc41 Slc35b1 Ppt1 Thy1 Kl Hivep2 Bcr Lhfpl3 Arl6ip6 Arl2 Cul5 Camk1 Nrbp2 Bcas2
Adamts9 Rhebl1 Dynlt3 H2bc9 Scarb2 Csn3 Eaf1 Mdh1 Myocd Zswim6 Hacd3 Sumo3 Ndufb2 Tyms Hus1 St8sia1 Dars1 Cers2 Foxj3 Gm27029 Zfp984 Commd7 Or2y1f Xtbd1 Zfp820
Csf1r Ptp4a2 Mtf1 Akap8l Ythdf2 Ap1ar Rps6ka1 Ankrd17 Cyp2j12 Nbn 9230112D13Rik Commd4 Cntn4 Mthfd1 Cdhr4 Dzip1 Ttll13 Mark4 Ephx1 Slc27a3 Ttc39c Spaca6 Igsf10 Dnhd1 Loxl3
Slc25a31 Rfx1 Wwc2 Tmem39b Tpd52l1 Echs1 Dhrs13 Zfp521 Cep44 Cyb561d1 Herc3 Tmcc2 Ccdc91 Pnrc1 Rfc3 Nit1 Gorasp2 Il6ra Fasn Mpzl1 Calcrl Pprc1 Zfp157 Trim56 Ndufa6
Ccdc124 Trpm4 Gm20390 Tacr1 Fbxo43 Chaf1a Hist1h2ap Myh10 Git1 Rhobtb2 Trmt9b Lmbr1 Gusb Tmem25 Tmt1a Nucb2 Fbxl17 Toe1 Vipr1 Slc25a3 Kdm4c Gna13 Zdhhc9 Ccdc77 Bicd1
Slc26a6 Wwc1 Rrp36 Tpst2 Il6st Dipk1b Irs2 Ptges3 Osgep Acacb Fam181b Cab39l Hrob Gdpd2 Cmbl Nat14 Trp73 Taf1a Sesn3 Tsen15 Dusp28 Tob1 Serinc1 Omp Il2ra
Mtcp1 Mt3 Gm9945 Creb1 Nr2c1 Slc35f2 Sdhaf4 Mapk15 Rhbdl2 Mtor Ino80c Nub1 Zfyve26 Laptm4b Sun1 Gm9922 Med17 Gpi1 Atf4 Src Mrm1 Tle6 Gpr137 Npsr1 Tbc1d20
B230217C12Rik Tcerg1l Zfat Aldh9a1 Trub1 Slitrk1 Sync Grcc10 Pign Kif19a Usp3 Fmnl3 Ccdc110 Ninj2 Ppfibp1 Trap1 Exoc3 Gm13283 Pigs Pxmp2 Xab2 Vegfa Rgs3 Khdrbs1 Erbb4
Cables1 Sebox Kcnip3 Lrriq1 Serinc4 Nsmce1 Crb3 Slc66a3 Slc67a2 Cgn Atp5pf Rpl10 Serpinb8 Rsrp1 Tank Batf2 Erp29 Vil1 Casr Smap2 Col26a1 Dgkh Klhdc2 Ipo11 Prpf38b
Gucy1a2 Galr3 Rbm27 Sirt3 Gabpb2 Pfkfb2 Rnf185 Kiaa0895 Zfp280c Spink1 Ndufa5 Tmc6 Atxn7l1 Rorb Ston1 Cgnl1 Foxr1 Lats2 Stab1 Cyb5rl Erfe Gm10801 Klhl21 Tmem8b Ppp5c
Septin3 Wif1 Os9 Htr6 Dpy19l3 Kctd11 Map3k9 Top3a Acin1 Niban3 Mcm7 Gpld1 Mageh1 Ccdc150 Hmgcs2 Pcsk4 Ube4b Gorasp1 Adgrl4 Rp2 Pcdh8 Slc11a1 Nhlh2 Ctf1 Rala
Acat1 Rilpl2 Nphp1 Arf5 Gm14137 Rpp25l Syn3 Arsg Tent5c Camkk2 Slc23a2 Th Psme1 Frg2f1 Wrn Trappc11 Tbc1d10a Gm12258 Sema6a Slc25a22 Trpc3 Adcy7 Fiz1 Zfp691 Gm14412
Nat8f1 Dclre1b Ranbp9 Atp7a Sirt5 Hapln3 Polr3f Marf1 Ccdc33 Haus3 Capzb Fbxo11 Dnaaf1 Agrp Zxdc Ints7 Zkscan17 Cst3 Tmem271rt Bbof1 Elk1 Iars1 Cd320 Zmat5 Rps15a
Syde2 Mrpl13 Kpnb1 Shd Actg1 Daw1 Trim26 Acvr1c Nit2 Gnl3 Actn3 Fbxo25 Abca9 Kif20a Trbv13-1 Tmem63c Ccnd3 Lrr1 Rprm Hspa4 Pdk2 Or5p64 6330409D20Rik Rps18 Ndufb8
Gk5 Hars1 Dnai3 Vwa5b2 Stard8 Tph1 Setd3 Syt6 Hacd1 Urod Naa15 Ccn2 Cep83 Fam227b Igf2bp1 Gpr19 Gm7008 Cnot3 Sarm1 Tm4sf5 Parp9 Gm42878 Vgll2 Atf5 Gsn
Eva1b Uggt2 Polr1a Taok1 Oaf Rpl27 Agfg1 Nqo1 Dnal4 Mrpl34 Tulp2 Ttc9b Actg2 Eif4e3 Ddit3 Nxpe3 Them5 Pou5f1 Ago3 Sh2d2a Hdhd3 Gata3un Clnk Pyroxd1 Tbl1xr1
Hdgfl2 Spmip7 Dnah1 Blcap Knl1 Ppil2 Insig2 A530084C06Rik Kcns3 Gm16253 Draxin Hdhd5 Vkorc1 Lmntd2 Uba5 Trim46 Trim16 Npy2r Med29 Trim41 Gm10549 Knop1 St6galnac2 Ndc80 Mblac2
Spns3 Paqr4 Rpl39 Tedc1 Fyttd1 Msh6 Syce1 Btbd19 Ap2a2 Prima1 Gab1 Arcn1 Tube1 Nsf Dmwd Rps17 Trmt2a Mmp28 Bsdc1 Irx4 Ezh2 Tanc2 Adcy1 Nktr Lman2
Nol8 Snap91 Psmc3 Pdxp Foxm1 Sf3a2 Bcap31 Grm2 Sorbs2 Tram2 Smim19 Azin2 Gabrg3 Enc1 Mfap3 Nupr1 Phf13 Ppip5k2 Rcc1 Plekha7 Cop1 Atxn10 Mrpl55 Ccni Specc1l
Tceal9 Fam131b Obi1 Trmt6 Zc3h12c Snrnp48 Phactr2 Zc3h10 Ormdl3 Tafa3 Stxbp4 Peds1 Gps2 4933424G06Rik Lsg1 Gprin3 Exoc1l Vgf Dusp1 Pex10 Pnpla7 Crebl2 Tmem51 Adnp Manf
Fnta Ten1 Slc16a14 Fbxw17 Dusp13 Klhl29 Mtfr1 Otop1 Cux2 Emc6 Atp13a4 Plcg1 Cyp20a1 Pabpc4l Cngb1 Spry1 Stard4 Mlycd Lyve1 Nck2 Myl3 Aimp2 Entrep3 Homer2 Cimip5
Tbpl1 Smarcc2 Il10ra Timmdc1 Gab2 Ndor1 Gpat2 Naf1 Uvrag Mtif3 Fbxw9 Slc22a14 Dsc2 Mtpap Slc15a1 Tmem178b Fzd10 Whr1 Kri1 Slc25a10 Rnf103 Fuca2 Dtd1 Ciao2b Pip4p2
Hbq1a Amn1 Tmem163 Ptprs Fbxo42 Umodl1 Ssna1 Cdc20b Ccz1 Phpt1 Slc10a4-ps Dnttip1 Clta Sdf4 Adamtsl5 Etv1 Pfn3 Gulo Vipr2 C2cd4b Hdac5 Unc119 Sntb1 Sertad4 Msh5
Nck1 Zdhhc21 Hibch Wdr12 Ccng2 D7Ertd443e Tent4a Magi1 Pon2 Vps4b Slc72a1 Sstr3 Plpp3 Egr2 Rpl23a Fxyd6 Anp32a Lypla1 Vps52 Meaf6 Cc2d1b Fndc3a Synj1 Adra2b Pip5kl1
Tmc5 Commd1b Etnppl Ppid Ubash3a Duoxa1 Ankrd28 Lrrc74b Morf4l1 Mospd2 Hmbs Zfp804a Mtbp Atg9a Bpnt1 Hycc2 Slc49a4 Gm7324 Psd2 Gfod2 Phkg2 Dtx2 Rrp12 Ccdc57 Lgi4
Lancl1 Pbx1 Hirip3 Chrna4 Qrsl1 Disp1 Neurod1 Tbc1d2 Bckdk Pdyn Nagpa Dguok Ighe Lsm11 Parp11 Mafa Mrpl12 Txnrd1 Nox4 Vps26b Tmem121 Wfdc10 Zfp422 Klf14 Rcan3
Gm43738 Tes 4930447C04Rik Gabbr1 Soat1 Ehbp1 Selenos Smim33 Snw1 Simc1 Arl4d Agtr1b Bet1l Dydc1 Filip1l Cln5 Gm9817 Esr1 Gm6034 Ganab Bag2 Iars2 H2-T13 Dpyd Sec14l1
Fgf3 Rita1 Ankrd50 Rplp0 Nup205 Tgfbr3l Afmid Cpne8 Ebi3 Urb2 Rufy3 Tceal5 Traf7 Rpl15 Taf9 Baiap2 Rexo2 Trpc2 Mrpl42 Tbx5 Tfip11 Dpy19l1 Foxl2 Cacna1b Krtap12-20
Rab21 Dnajc1 Oscar Ubap1l Ccnb2 Gins4 Grb2 Urgcp Zbtb8os Afg3l1 Cog8 Raly Lrig2 Prmt3 Slc35g1 Tnfrsf1a Ccdc6 Oaz1 Jag1 Fscn1 Fam219b Naa25 Dnase1l1 Pstk Ubb
Gstm1 Rrh Plcxd2 Mlst8 Selenon Rnd2 Nos1 Sspo Selenbp2 Msl2 Mrgpre Lamtor1 Rspo3 Vps18 Atosb Cd164l2 Rpl41 Srp9 Ralgps2 Snrnp35 Mrps18c Gltp Ap2b1 Sdha Pank2
Fetub Fam89a Rgs22 Minar2 Ubap2l Hikeshi Gng7 Cbx6 Amd1 Polr3e Nr4a2 Tceal3 Zfp446 Dlst Ggact Ntn3 Tbc1d9 Pdik1l Gm5113 Epb41l4b Git2 Zng1 Rufy1 Lpcat3 Dph3
Atp6v1g2 Plod3 Hgsnat Abca2 Pip4k2a Nhs Add1 Gon7 Cox17 S100a6 Ralgapb Slc25a28 Cyp4f15 Ghdc Mms19 Lgr5 Runx1t1 Spaca1 Cpne6 Cep19 Tcf3 Rragd Pnp Tpcn1 Fhl1
Cd99l2 Eif2b1 Cyp4f39 Slc44a3 Osbpl9 Nedd8 Ppih Lfng Tesk2 Kif18a Fcho2 Zfp143 Slc9a4 Cntnap5a Cdca2 Rtn4r Bsx Wdfy1 Or5al5 Gm28051 Zfp54 Gm11733 Nacad Setd5 Map4
Zfp523 Ccnf Akap8 Wdr89 Ambra1 Ctsf Pcyt1a Nudt9 H2-M10.3 Pim2 Wdr70 Tef Dpysl2 Mib1 Adprhl1 Tcf4 Txndc11 Sun2 Bcl7b Ssx2ip Prdx2 Apela Edn3 Nyap2 Timm21
Ppp2r2d Myh14 Zbtb24 Smim8 Map2 Fmc1 Etf1 Pars2 Spindoc Cacna1g Lmcd1 Rps6kl1 Ogfod2 Ints14 Phactr1 Dpp10 Armc8 Spart Cnr1 Slc13a2 Exoc4 Appbp2 Parp3 Brinp2 Pcdh9
Prmt5 Ascc1 Klhdc8a Vta1 Txnrd2 Grsf1 Apba1 Aipl1 C1qa Or2w3 Phykpl Rtl6 Hmx2 Atp6v1a Eci2 Tma7 Rpgr Cdc123 Rps19 Emp1 Tsr2 Ccdc14 Ankrd55 Memo1 Park7
Onecut2 Serpina1d Spink2 Snhg16 Plpbp Fgfr1op2 Casp8ap2 Arl8a Crebrf Ankib1 Rgs9 Adarb1 Zc3h6 Srcin1 Mef2b Tspan18 Pth2r Odr4 Kcnq3 Fzr1 Myt1 Dis3 Naa12 Hip1r Mospd3
C1rl Pex3 Styxl2 Ddx56 Wdr31 Eif2ak4 Tubb5 Polr1c Atxn3 Ins2 Gca Gm28047 Cdk14 Chchd3 Kdm6a Bfsp2 Aicda Sf3b4 Prodh2 Spin4 Slc25a24 Rc3h2 Cdkn1a Pum1 Slc10a3
Mpv17l2 Fpgt Zbtb33 Tfe3 Atad3a Sar1a Capn7 Lta Cyhr1 Plekhj1 Leprot Nabp1 Pwp1 Bclaf1 Tcf24 Ptpre Piwil2 Dlk2 Spdl1 Ralgapa2 Frs3 Rnf217 Kdm4a Rab3c Taf6
Flot1 Irx1 Copz2 Cbl Sncg Pla2g7 Ttyh3 Fntb Gm10113 Smim18 Ankle1 Rce1 Samd5 Klf10 Hap1 Kdm5a Msn Ch25h Hnrnpul2 Grb7 Sh3gl1 Mta2 Gprasp1 Foxo4 Rps2
Mad2l2 Slc7a10 Brd3 Zwilch Pias3 Mtnap1 Kcng3 Fam174c Oprl1 Smyd4 Smyd3 Cpsf2 Preb Rhd Nt5dc3 Arrdc1 Slco3a1 B3galt5 Ice2 Ca7 Pgghg Zc3hc1 Tmed4 Slc41a1 Snx17
Ipp Zfp712 Atp8b5 Tardbp Fsip1 Gm17606 Jpt1 Ppp1r12a Pkn1 Elfn2 Eif4ebp1 Mei1 Rit1 Ndufa13 Apcs Ywhag Cox19 Rpp38 Fam241a Cd55 C1qtnf2 Gm10699 Mecp2 Zfp638 Kif11
Slc38a9 Elmo2 Pabpc4 Nt5c2 Cdk6 Rbm25 Six5 Col13a1 Cbarp Pomc Cmklr2 Xbp1 Ak3 Ccdc85b Hgfac Patl1 Ppfia3 Washc1 Rpap2 Ndufc2 Plec Acaa2 Slc7a5 Sec16a Dmd
Zfp395 Ranbp1 Tmem19 Csrp1 Scn3a Zfp202 Rprd2 Cmas Katnal2 Sh3kbp1 2210016L21Rik Kirrel1 Ttc33 Rhou Cdh11 Lnpep Pgap6 Ephb1 Osbpl3 Afg2a Snx29 Cep350 Ccndbp1 Unc50 Fubp1
Ckap2 Rbbp6 Sys1 Usp22 Tex21 Cacnb2 Cdc42bpb Caskin2 Fcgbp Hcfc1 Ggt5 Donson Grm4 Tmem201 Tti1 Aspm Ipo8 Tmem43 Nelfcd Ruvbl2 Pibf1 Mfhas1 Mrps17 Cisd1 Phf5a
Gtf2i Pgk1 Pcp4 Ddx20 Dmxl1 Hspd1 Ncaph2 Cdc73 Kcnip4 Nme9 Arrdc3 Xrcc5 Lmo3 Map3k2 Arfgef3 Eif1ad Uri1 Tfap2e Kif13a Fgf9 Edem3 Mgat2 Ttc38 Pot1b Smarca4
Ercc3 Ccdc60 Gys1 Prpf4 Pip5k1b Trav3-1 Dhrs2 Agbl5 Epha10 Tdrkh Zfp146 Megf8 Kcnc4 B3gat3 Tpbg Metrnl Mrpl57 Irx6 Fubp3 Irak1 Gon4l Ciz1 Wdfy3 Arap2 Dele1
Scap Copg2 Lhx1 Unc5a Zfp189 Dlx1 Nans Nadsyn1 Selenbp1 Birc3 Tbc1d15 Mettl3 Tshr Ece1 Eloc Zdhhc17 Nsg1 Fgf15 Ankrd9 Zfp12 Epm2aip1 Sh3tc1 Thsd7b Adm2 Tepsin
Maged1 Gpr37l1 Dclk2 Morn2 Ing1 Fez1 Lgals3 Ccdc159 Tomm7 Ccdc66 Lrrc34 Cenpv Chmp3 Txnip Map4k5 Ankzf1 Top2b Kif17 Igsf3 Ube2v1 Slc12a5 Hypk Coro1b Slc39a1 Des
Alkbh3 Il1r1 Ctxn3 Pdia4 Syne2 Scgb3a2 Gemin2 Nptx2 Retn Stx6 Serpine2 Ncln Zfp180 Spink10 Scn8a Tagln3 Zfp451 Pbx4 1810010H24Rik Kcnn2 Fam234b Chmp2a Slc25a36 Nol6 Thra
Dnajb9 Bcl9 Tenm2 Dusp6 Tbc1d7 Adgrl1 Zmym2 Rsrc1 Sh3pxd2a Ifrd2 Birc2 Dcaf12 Gm10775 Srpk1 Ckap2l Rora Crocc Mapk8ip2 B3gnt8 Flvcr1 Tmem177 Cdh3 Ckmt1 Lrrtm2 Cpox
Ppox Ctbp1 Trappc12 Txlna Mettl14 Tollip Cdc14a Trim9 Nicn1 Gcat Cpsf6 Gm10762 Cct7 Zfp1004 Mtco2 Tmem101 Izumo2 Cyp2d22 Glmp Spryd7 Ptch2 Lsm10 H6pd Micu2 Chchd2
Pcnx2 Zfp664 Harbi1 Impdh1 Ccs Eri3 Ddhd1 Krtap24-1 Sumo2 Cd1d1 Cbx4 Tnik Zfp418 Entpd7 Necab3 Trip13 Myadm Top3b Glo1 Syne4 Zmym4 Zfp512 Chst4 Mterf3 Cimap2
Pde11a Cep95 Synrg Fcgr3 Cdc42 Fbxo16 Zfp106 Npffr1 Col24a1 Flcn Rela Rfx7 Rspry1 Arl2bp Cd164 Tm2d2 Mpc2 Spata24 Atg101 Kif26a Padi6 Nanp Kif18b Kalrn Tmem167b
Lhx9 B3glct Phtf2 Rem2 Yipf2 Trip12 Slc27a4 Jazf1 Polr3k Tpi1 Insr Clvs2 Polr3d Maco1 Pgam1 Hapln2 Nol7 Hdhd2 Rnf225 Ccdc47 Psmg2 Srsf9 Rassf2 Usp28 Lyrm9
Nrtn Grip1 Prpf8 Card10 Taf4 Cystm1 Adamts18 Atad1 Ubtd2 Nppa Rgs14 Usf2 Tmem117 Dcaf11 Nexn Derl3 Acap3 Usp47 Otud3 Ppp2r3d Scn7a Zzef1 Rad54l Plscr1l1 1700029H14Rik
Terf1 Osbpl11 Dnajb6 Slu7 Bcl2 Ptprr Parp2 Nipsnap3a Rab3il1 Crlf2 Cpsf4l Plod2 Abi2 Snu13 Sgca Srsf11 Gpr20 Emc3 Tbc1d16 Cbln3 Tead2 Arhgap21 Sez6l2 Zfp354c Snai3
Ska3 Dusp7 Mgst3 2310057M21Rik Itln1 Myo1c Lrrc63 Sytl1 Micall1 Elavl1 Spry4 Yod1 Trim63 Sumf2 Smim11 Vstm2b Hmgxb3 Cdca3 Acot13 Ankrd13a Dcun1d4 Sigmar1 Lmo1 Xiap Pik3r6
Igf1r Uqcrq Tmx1 Tspan33 Mgarp Cacna1c Rbm12b2 Prr13 Rsph4a Srp68 Lrch3 Il33 Ppp2ca Manbal Dhx9 Synpo2 Fam217b Atp2c1 Spin1 Homer3 Nfib Pura Mutyh Gna14 Rxra
Epc1 Asphd2 Fam133b Gm5617 Them6 Ap4b1 Ankrd42 Ahi1 Hip1 Ripply1 Cnnm3 Tcerg1 Grpel2 Hs3st3b1 Tnfrsf21 Nufip2 Aamp Rbm19 Prop1 Medag Kif9 Selplg Deup1 Cyria Pnpla5
Prorsd1 Elp6 Fancd2 Cnot4 Nfxl1 Ccdc107 Trav3-4 Mrpl17 Shf Lix1l Arg1 Ptp4a1 Eif4g2 Map3k4 Psmd4 Samtor Pabpc5 Fgd1 Dcaf5 Pofut2 Tmco4 Cyba Unc93a2 Fam187b Adprs
Zup1 Ykt6 Flii Glt8d2 Kyat1 Arpp19 Snrpn Limd2 Zbtb41 Aqp3 Ankrd46 Csnk2a1 Mmp19 Nrm Trnt1 Kcnh1 Spats1 Actn4 Cfap144 Grk2 3300002I08Rik Zc3h12a Kcnj12 Anapc13 Trub2
Extl2 Jakmip2 Cacybp Fndc8 Mamdc4 Cd68 Anxa2 Mmab Carmil1 Hpgd Nlrp3 Zfp956 Anks1b Cyth2 Wls Zbtb44 Rpl14 H2ac23 Elovl2 Oga Rhbdf1 Polr2l Nbdy Clic4 Plaat5
Atg7 Cfap251 Cdhr5 Sfi1 Fbxo46 Vcl Anxa5 Zfp1008 Cyp2j13 Trank1 Zfp410 Rufy2 Lnx2 Drc11 Gm3727 Pitpnc1 Rpl29 Ttc39a Gsk3a Dnajc19 Fut2b Cmc2 Fastk Plag1 Lrp1
Foxd1 Tasor Suv39h2 Ankrd39 Pfdn2 Lig3 Naa20 Itprid2 Nipsnap1 Lysmd2 Ppp1r15b Ung Tbc1d10c Atg5 Smim1 Cenpi Zc2hc1b Ropn1l Nr1d1 Tgoln1 Zfp532 Steap4 Cdyl Jarid2 Tmem144
Tmem242 Adamts19 Igdcc4 Micos13 Slc52a3 Hspa1a Zfp644 Neurl4 Tnfrsf14 Chd1l Rbpjl Cox6a1 Cenpu Pdzd7 Sdr16c5 Prkra Shc4 Kif14 Copb2 Angel1 Pot1a Prpf19 Gabra4 Aplp2 Pusl1
Rfk Fbxo28 Golga4 Rnf170 Znhit6 Arl6ip5 Cep20 Itgb3bp Arhgap28 Cxxc4 Sapcd2 Exosc3 Pms1 Me2 Zc3h18 Lmod3 Kmt2a Krtcap2 Mc3r Ppef2 Tyw3 Krt14 Wwox Gnai2 Apip
Ptov1 Naxe Tagln Ace Sec11a Cox15 Klf16 Fam229b Uqcc2 Nynrin Tex2 Usp15 Cbx7 Ift57 Anapc11 Oxa1l Zfp738 Tinf2 Tmem216 Cyb561d2 Dr1 Dux Ramp3 Zbtb45 Tesk1
Tlr5 Pcdhgc5 Ermp1 Glrx3 Thumpd1 Commd9 Zfp141 Orai2 Got1 Gm20431 Rasgrp1 Inka1 Trpc4 Glra1 Ms4a19 Tbcc Pmpcb Liph Rassf5 Aatk Akap1 P2rx6 Osbpl8 Thnsl1 Cmtm7
Chic2 Timm8b Gpr37 Pdgfra Cyb5d2 Dnajb14 Mbtps1 Socs6 Cebpzos Twsg1 Ccdc92 Vps33a Ufd1 Ftl1 Mier3 Iffo2 Gm49342 Msi1 Zmynd12 Zfyve16 Mlh3 Usp8 Srsf7 Emilin1 Dlgap5
Oasl2 Prss54 Cope Agpat2 Rnf2 Clcn4 Gm19426 Drap1 Atf3 Fanca Nhlh1 Ccdc141 Zcchc2 Cdkn2a Slc12a9 U2af1 Clu Rsl1 Sdccag8 Acss2 Kazn Zfp428 Bmp10 Cul2 Ush2a
Gm26620 Megf10 Zfp944 Iqsec3 Col5a1 Wnt9b Glod4 Ndufs2 Lrtm2 Ubr5 Atp4a Xylt2 Slc20a2 Mllt11 Zmat3 Zdhhc19 Gnb4 Zbtb46 Man1c1 Psma2 Zfp383 Septin7 Ube2e2 Ppp1r9b Efcc1
Ube3b Nucb1 Prokr1 Gm21738 Ankrd60 Tomm5 Unc5d Lrch4 Id3 Fem1b Kti12 Slx9 Adam11 Spata17 Grin2b Shb A730015C16Rik Pon3 Cryz Kdm4d Zgpat Rab1a Uhmk1 Gamt Thrb
Dleu7 Grtp1 Fer Smarcd3 Nudt12 Vdac3 Lpl Zfp212 Prkacb Gins3 Gak Mrps21 Cd82 Dynlt2b Lysmd3 P2rx3 Ccbe1 Plekhh1 Yap1 Pycr1 Bnip2 Capn15 Stip1 Wdr62 Slco4c1
Mapk8 Vps50 Tub Rnf43 Usp9x Slc26a3 Pik3ip1 Bet1 Wdr44 Dtx1 Serf2 Tjp2 Slc30a2 Mfsd1 Zfp672 Reps2 Tex14 Pi4k2b Gnb1l Hnrnpa1 Rapgef3 Sfrp5 Nbr1 Ighv1-67 Rspo1
Zfp746 Ghrh Nars1 Ptbp1 Cdh4 Speer4d Scn2b Adgrb2 Ndufs3 Bbs10 Fa2h Tmem132e Rnf44 Wnt3 St7 Ms4a4d Lrrc17 Ndrg3 Prss41 Lgals8 Ampd3 Ablim1 Abhd3 Litaf Epg5
Zmynd10 Psip1 Slc44a2 Usp51 Lmtk3 Mbtd1 Creld1 Npat Plekha4 Rpl28 Ddc Thoc6 Moap1 Stat5b Mbnl1 Ccny Lingo2 Ldhb Oas1f Hars2 Eif3f Coro1a Mettl26 Cfap97 Gpank1
Rasef Yy1 Notch1 Zfp866 Rev3l Myo15a Klf2 Borcs6 Gm42688 Smad1 Srr Smim35 Usp10 Zfp629 Glipr2 Isoc2a Slc8b1 Rab12 Sema3c Stra6l Recql4 Snx27 Nanos1 Vdac1 Rims1
Zfp362 St8sia5 Dennd6b Zbtb9 Ptprj Mtarc2 Cdca4 Foxn4 Sp2 Fgfr3 Wdr26 Itga8 Cald1 Zfp639 Nudt18 Dcst1 Sema6d Ighmbp2 Tssc4 Dyrk3 Lins1 Atp8b2 Lars1 Fhl3 Tcaim
Map1a Ppil4 Scgb1c1 Pkd2l1 Rac3 Nfrkb Mymx Mks1 Asnsd1 Asph Gm8108 Zfp488 Yy2 Htr1b Slx4ip Gm17472 Atxn7l3b Glis2 Man2c1 Sec16b Parvb M1ap Six6 Arl6 Gfm2
Ablim2 Cinp Adora2b Rabepk Tmem9 Glrx5 Igkv2-137 Rnf126 Ttc13 Ing3 Adamtsl3 Ccnt2 Prdx6 Efna2 Tunar Gm26938 Cnksr1 Ncf4 Eif4e Mbd4 Pafah2 Mxd3 Prrg2 Dcx Faxc
Mtcl2 Riox2 Snrpc Phax Ccdc63 Arhgef3 Drc10 Ca3 Gkap1 Myo3b A930003A15Rik Rxfp2 Ctif Fbxw7 Slc5a10 Fbxw5 Lgr6 Clns1a Ehmt2 Piga Map2k4 C2 Taf1c Irf5 Akain1
Camk2n1 Celf1 Slc38a8 Lrrc1 Heca Ehmt1 Mat2a Zfp382 Lin52 Maml2 Acbd3 Ercc1 Cd151 Sipa1l1 Gimap9 Prx Srrm3 Atp2a2 Tent4b Sgsm1 Ano3 Gdf11 Cemip Nkain4 Scaf1
Abcg1 Sec61a1 Rexo4 Vezf1 Disc1 Gpatch1 Timp4 Cyp27b1 Lamtor2 Qki Tctn3 Hadhb 2810408A11Rik Ndufs4 H2ac13 Cfap20 Pdss2 Nsun7 Ccdc69 Oxct2a Wdr35 Dctn1 Stag2 Cyyr1 Edc4
Arvcf Gfpt2 Prr5 Ypel2 Hmox1 Frat2 Mael Spta1 Fgd5 Rad21 Psme3 Nop14 Cdkl1 Ints11 Utp25 Slc2a9 Aspdh Dzank1 Hk1 Serinc2 Camk1d Hmgb1 Cdr2 Ppp1r36dn Anp32e
Tc2n Sde2 Atp6ap2 Ipo5 Gtse1 Rgl1 Ints6l 1110004F10Rik Trim72 Hycc1 Polq Thbs3 Fancg Gzmk Slc29a4 Zmym6 Elovl5 Cmtr1 Dscam Mettl25b Pip4p1 Ppp2r5a Tal1 Sec22a Snx5
Hs3st5 Spo11 Tatdn2 Sdhd Slc26a11 Polr2i Sh3bgrl Bhlhe41 Cyrib Tcea3 Nup188 Wdr6 Zbtb17 Rab1b Nelfb D030025P21Rik Tlcd1 Adamts4 Smn1 Ddost Rec8 Tmem132a Peli1 Gja4 Prkar2a
Pnma2 Sin3b Rassf9 Eipr1 Nudt21 Ergic3 Ctdsp2 Calca Zfp236 Gm20403 Popdc2 Ssbp1 Gspt2 Slc28a3 Pgpep1 Tfrc Rapgef2 Zfp937 Adamts10 Exoc5 Kcnd1 Nphs1 Cacna2d3 Chst14 Akap5
Abcd2 Cavin1 Shisal2a Urm1 Or5p56 Ece2 Recql5 Notum Colq Rad51 Aldh7a1 Slc33a2 Spcs2 Zfp128 Hnrnpr Lrfn1 Ggnbp2 Ndufb11 Ikzf2 Zfp608 Dlk1 Nsun2 Plscr1 En2 Xpr1
Rhov Ubap1 Arhgdia Znrf2 Myo10 Celf5 Minpp1 Bpifa3 Pfkfb3 Gm14443 Ufc1 Kctd17 Nrf1 Ppp1r16a Ptcd3 Pcnx4 Psph Kctd1 Cct4 Nr1h3 Qtman Ect2l Sh3bp2 Rab11fip4 Ocel1
Adgb Dcdc2a Pappa2 Cd37 Jade1 Wbp11 Rnf123 Zfp804b Kctd7 Prok2 Afap1l2 Zfp457 Il17b Noto Mia2 Klhl17 Fdxr Zfp568 Unc93b1 Tnpo1 Spock1 Zfp706 Cdh18 Trmt10a Snrpd1
Ccnyl1 Pag1 Vps29 Pias4 Eif2ak1 Myorg Hdlbp Mpdz Sptlc2 Cdc7 Ell3 Smarca5 Pcdhgc3 Arfip2 Ptpdc1 Mydgf Zbtb38 Eng Nags Rhoa Dynll2 Dnali1 Dnajb4 Prcp Pxdn
Tbc1d31 Ebag9 Csf3r Ctu2 Zfp932 Cdkl5 Plk2 Sel1l3 Ly6h Tsen54 Amdhd2 Nrxn3 Mettl23 Lysmd1 Clybl Cfl2 Pabir1 Pepd Zmynd19 Mmadhc Rnls Otoa Spry2 Srl Galns
Osbpl5 Mmd Foxp4 Sanbr Pknox2 Naprt Dnaaf11 Dcxr Ddx39a Srpk2 Lrfn5 Zc3h15 Zfp777 Gm973 Zzz3 Xkr6 Amer3 Nadk Rnf138 Pik3r2 Arsi Mef2d Tubgcp5 Kpna6 Bora
Boll Fkbp14 Igsf11 Lmf1 Dvl1 Col6a4 Grhpr Cpne2 Scgn Vim Ap3b2 Sap30 Ftsj3 Tpr Banp Timm8a2 Mapkapk2 Ncoa7 Poc1a Kiaa1522 Ascc3 Zbtb11 Prox2 Arf4 Tob2
Vwa3a Tamm41 Gdpd3 Rps27a Skp1 Nectin1 Cstf3 Adam3 Adgrg1 Fbxl16 Rbx1 E2f8 Sae1 Zfp235 Stag3 Dnah6 Aldh1a3 Arfgap1 Anln Ggt1 Mcoln1 Ptdss2 Rab6a Rint1 Cthrc1
Exo5 Gan Tomm40 G3bp2 Ptgr2 Ubtd1 Myh3 Ets2 Pex16 Zfp668 Scoc Zscan20 Ints12 Grik3 Csk Arx Taf5 Tle1 Strbp Gm21985 D16Ertd472e Brd10 Fbxl5 Rpusd4 Rpgrip1l
Synpo Iscu Ascl5 Zfp768 Peg3 Crisp4 Ifngr1 Acer1 Arv1 Mettl1 Fndc4 Csrnp1 Por Dtnb Sephs2 Utp18 Myl2 Sprn Ndnf Nr2f2 Capn10 Ecsit Trim62 Timm17a Tlx3
Tnpo3 Hnrnpa0 Rps3 Slc25a23 Lap3 Golga7 Grn Plscr3 Akr1b10 Ndufs6 Tceal1 Smpd3 Ppm1m Btg2 Gm10717 Zc3hav1l Mrpl58 Mideas Pdpk1 Otop2 Mfap5 Epas1 Uncx Nrp2 Fam216a
Fbxl13 Gprasp3 Tmsb15b2 Adhfe1 Ptprg Dnajb13 Vat1l Pinx1 Rreb1 Mrpl47 Myc Glrb Tec Saal1 Rhno1 Jak1 Guf1 St6galnac3 Sphk2 Adam12 Tcea1 Pask Rex1bd Trappc3 Kxd1
Klhl8 Arid1b Mctp1 Pde4a Avpr1b Borcs8 Mycn Pdk3 Rere Brca1 Elapor2 Ube2q1 Fam168a Ptma Tspyl4 Anxa1 Phkb Rbm20 Nckap1 Snca Gm11168 Cacng6 Arhgap19 Ubn1 Hnrnph3
Elac2 Kcng2 Ttf1 Pam16 Neurod6 Fam53b Xpo6 Asic2 Adgrv1 Prex2 Hif1a Dph5 Col19a1 Arhgef4 Dcaf15 Copb1 Tmed10 Lrrc73 Smad6 Cftr Xrcc3 Garin3 Fzd1 Fzd3 Ndel1
Coq2 Inafm1 Mnt Rbpj Lekr1 Apex2 Ago1 Smpd2 Plpp5 Lmln Rps7 Tmod1 Trp53inp1 Zfp40 Ube2v2 Elmod2 Nr2e1 Mycl Uaca Pard3b Shisa5 Slc25a30 Arsk Or52ab7 Pgap1
Tuft1 Rbm18 Nkx1-1 Depdc1a Rcbtb1 Suclg1 Angel2 Dnajc9 Rb1 Fam98b Podxl Stx11 Deptor Afp Dsel Bbs1 Gm28305 Fgfrl1 Iqcg Gm9949 Smarce1 Osbpl2 Mrps27 Wdr90 Mkln1
Ppp1r10 Heatr6 Tbx4 Cryzl2 Pcf11 Pcbd1 Fam131a Apmap Sik3 Prdm15 Pdcd4 Dnm1 Map10 Hsd17b8 Tent5b Selenoh Phb1 Abtb1 Shc2 Prpf38a Mrpl52 Inpp5f Cage1 Sft2d1 Tnfaip1
Tbx10 Abcb8 Dipk1a Mvb12a Cnot6 Tmc2 Gm42957 Kbtbd12 D3Ertd751e Sf3a3 Dynll1 Sec22c Usp45 Crhr1 Cyp7b1 Nr3c2 Id1 Serp1 Rnft1 Dnaaf3 Lonp1 Kirrel2 Fbxo8 Adamts13 Slc30a7
Mad2l1bp Rraga Mtarc1 Qsox1 Gm11627 Hilpda Thumpd2 Mpv17 Ppp2r5e Acads Paxbp1 Ncor2 Ubl7 Sparcl1 Garin5a Tmem229b Ankrd35 Naglu Magi2 Trabd Gprin1 Abhd10 Fbxo5 Trim67 Efcab9
Map3k1 Rab7 Prrt1 Mnmip1 Ctdnep1 Arfrp1 Nabp2 Pdhb Marcks Mtmr4 Vpreb1a Mus81 Cenpn Slc39a13 Bgn Mccc1 Fbn1 Disp3 Champ1 Ube2n Ptpn4 Mboat7 Cep135 Prdm9 Triqk
Rab2b Dcc Snhg11 Cfap45 Wbp1 Fbxl6 Igf1 Gm9925 Rfxap Rusf1 Rchy1 Rfesd Abcc1 Slc27a6 Efs Evi5 Papolg Prtn3 Gpr176 Kcnj5 Golga1 Il1rap Dbt Tut4 Scd1
Trim23 Artn Elavl3 Doc2b Alg1 Has2 Alox5ap Slc39a6 Tvp23b Gm26920 Sf3b6 Ccdc126 Chp1 Crcp Sppl2b Tubgcp3 Tpk1 Rfxank Padi4 Mrtfb Vdac2 Kazald1 Nr6a1 Pla2r1 Prrc1
Trappc14 Hnf4a Trem2 Fgf18 Mcfd2 Pipox Lrrc7 Palm Hectd4 Tmem94 Got2 Pqbp1 Gmeb2 Trim13 Cstdc2 Acaa1a Cd80 Slc7a2 Atp6v1h Pla2g6 Kif2a Tm9sf4 Crkl Gtpbp8 Rbm44
